# hyperlipoproteinemia type V

Organism: Rattus norvegicus
Source: Alliance of Genome Resources disease annotations
Evidence codes: IEA electronic annotation

A severe type of hyperlipidemia, sometimes familial, that is characterized by the elevation of both plasma CHYLOMICRONS and TRIGLYCERIDES contained in VERY-LOW-DENSITY LIPOPROTEINS. Type V hyperlipoproteinemia is often associated with DIABETES MELLITUS and is not caused by reduced LIPOPROTEIN LIPASE activity as in HYPERLIPOPROTEINEMIA TYPE I .

Associated genes (1):
- Apoa5 (apolipoprotein A5): implicated via orthology, IEA based on APOA5 (Hsa)

Identifier: DOID:1171
Synonyms: familial hyperlipoproteinemia type 5; familial hyperlipoproteinemia type V; Fredrickson type V lipaemia; hyperchylomicronemia late onset; Hyperchylomicronemia With Hyperprebetalipoproteinemia, Familial; Hyperlipemia, Combined Fat And Carbohydrate Induced
Parent terms: is a familial hyperlipidemia; is a Hypertriglyceridemia; is a Hyperlipoproteinemias
